Organism: Rattus norvegicus
Source: Gene Ontology annotations
Aspect: cellular component
Evidence codes: IBA biological aspect of ancestor; IDA direct assay; IEA electronic annotation; ISO sequence orthology

Genes annotated directly (6):
- Cdc14a (cell division cycle 14A): located in, IEA; ISO
- Dcdc2a (doublecortin domain containing 2a): is active in, IBA | located in, IDA PMID:25601850; IEA
- Elmod3 (ELMO domain containing 3): located in, IEA
- Grxcr1 (glutaredoxin and cysteine rich domain containing 1): is active in, IBA | located in, IEA; ISO
- Rsph9 (radial spoke head component 9): located in, IEA
- Strc (stereocilin): is active in, IBA | located in, IEA; ISO

Genes annotated directly: located in, ISO (5):
- Cdh23 (cadherin-related 23)
- Ift88 (intraflagellar transport 88)
- Kncn (kinocilin)
- Rac1 (Rac family small GTPase 1)
- Tiam1 (TIAM Rac1 associated GEF 1)

Further genes annotated to more specific terms (2):
Ift20 Mkks

GO term: kinocilium
A nonmotile primary cilium that is found at the apical surface of auditory receptor cells. The kinocilium is surrounded by actin-based stereocilia.
Identifier: GO:0060091
Parent terms: is a neuron projection; is a 9+2 non-motile cilium; part of stereocilium bundle; part of organelle
Child terms with annotated genes: kinociliary basal body (3)
